Set: down HS+LS 90min LPS vs ctrl RAW264.7 macrophage (Mouse) [20222745]
Species: Mus musculus
Database: Enrichr library SILAC Phosphoproteomics
Study: PMID:20222745
Set type: proteins whose phosphorylation changes after a perturbation
Resource: http://amp.pharm.mssm.edu/lib/keacommandline.jsp

Genes (47):
- Rplp2 (ribosomal protein lateral stalk subunit P2)
- Hdac1 (histone deacetylase 1)
- Myo9b (myosin IXb)
- Rpl4 (ribosomal protein L4)
- Mnat1 (menage a trois 1)
- Smn1 (survival motor neuron 1)
- Larp1 (La ribonucleoprotein 1, translational regulator)
- Cdk13 (cyclin dependent kinase 13)
- Ap2a1 (adaptor-related protein complex 2, alpha 1 subunit)
- Aak1 (AP2 associated kinase 1)
- Map3k2 (mitogen-activated protein kinase kinase kinase 2)
- Camk2d (calcium/calmodulin-dependent protein kinase II, delta)
- Tk1 (thymidine kinase 1)
- Pak4 (p21 (RAC1) activated kinase 4)
- Pla2g4a (phospholipase A2, group IVA (cytosolic, calcium-dependent))
- Ccne1 (cyclin E1)
- Stub1 (STIP1 homology and U-Box containing protein 1)
- Bmp2k (BMP2 inducible kinase)
- Zc3h18 (zinc finger CCCH-type containing 18)
- Map3k20 (mitogen-activated protein kinase kinase kinase 20)
- Whr1 (winged helix repair factor 1)
- Dync1li1 (dynein cytoplasmic 1 light intermediate chain 1)
- Csnk2b (casein kinase 2, beta polypeptide)
- Mybbp1a (MYB binding protein (P160) 1a)
- Pelp1 (proline, glutamic acid and leucine rich protein 1)
- Cdk18 (cyclin dependent kinase 18)
- Dck (deoxycytidine kinase)
- Rpl14 (ribosomal protein L14)
- Pum2 (pumilio RNA-binding family member 2)
- Raver1 (ribonucleoprotein, PTB-binding 1)
- Cdk16 (cyclin dependent kinase 16)
- Aff4 (AF4/FMR2 family, member 4)
- Dpf2 (double PHD fingers 2)
- Rpl18 (ribosomal protein L18)
- Raly (hnRNP-associated with lethal yellow)
- Trim28 (tripartite motif-containing 28)
- Strip1 (striatin interacting protein 1)
- Hacd3 (3-hydroxyacyl-CoA dehydratase 3)
- Dyrk1a (dual-specificity tyrosine phosphorylation regulated kinase 1a)
- Cfl1 (cofilin 1, non-muscle)
- Cdk12 (cyclin dependent kinase 12)
- Rrm2 (ribonucleotide reductase M2)
- Gnl3 (guanine nucleotide binding protein nucleolar 3)
- Ripk2 (receptor (TNFRSF)-interacting serine-threonine kinase 2)
- Ccnc (cyclin C)
- Vamp4 (vesicle-associated membrane protein 4)
- Snrnp70 (small nuclear ribonucleoprotein 70 (U1))
